Organism: Homo sapiens
Source: Enrichr library Rare Diseases GeneRIF Gene Lists
Set type: genes associated with a disease
Resource: https://www.ncbi.nlm.nih.gov/gene/about-generif

Genes (118):
- ADRB2 (adrenoceptor beta 2)
- AKT1 (AKT serine/threonine kinase 1)
- APOE (apolipoprotein E)
- APP (amyloid beta precursor protein)
- AQP4 (aquaporin 4)
- BAG3 (BAG cochaperone 3)
- BCL2 (BCL2 apoptosis regulator)
- BCL2L1 (BCL2 like 1)
- BDNF (brain derived neurotrophic factor)
- CAPN1 (calpain 1)
- CAPN2 (calpain 2)
- CCL2 (C-C motif chemokine ligand 2)
- CCL3L1 (C-C motif chemokine ligand 3 like 1)
- CCL5 (C-C motif chemokine ligand 5)
- CCL7 (C-C motif chemokine ligand 7)
- CCR2 (C-C motif chemokine receptor 2)
- CCR5 (C-C motif chemokine receptor 5)
- CD163 (CD163 molecule)
- CD38 (CD38 molecule)
- CD4 (CD4 molecule)
- CEBPA (CCAAT enhancer binding protein alpha)
- CEBPG (CCAAT enhancer binding protein gamma)
- CHRFAM7A (CHRNA7 (exons 5-10) and FAM7A (exons A-E) fusion)
- CNR1 (cannabinoid receptor 1)
- CNR2 (cannabinoid receptor 2)
- CSF1 (colony stimulating factor 1)
- CTNNB1 (catenin beta 1)
- CX3CL1 (C-X3-C motif chemokine ligand 1)
- CXCL12 (C-X-C motif chemokine ligand 12)
- CXCL8 (C-X-C motif chemokine ligand 8)
- CXCR4 (C-X-C motif chemokine receptor 4)
- DKK1 (dickkopf Wnt signaling pathway inhibitor 1)
- DRD2 (dopamine receptor D2)
- E2F1 (E2F transcription factor 1)
- EDN1 (endothelin 1)
- EIF2AK2 (eukaryotic translation initiation factor 2 alpha kinase 2)
- ESR1 (estrogen receptor 1)
- F2R (coagulation factor II thrombin receptor)
- F2RL1 (F2R like trypsin receptor 1)
- FAS (Fas cell surface death receptor)
- FKBP5 (FKBP prolyl isomerase 5)
- GJA1 (gap junction protein alpha 1)
- GLS (glutaminase)
- GLS2 (glutaminase 2)
- GPR55 (G protein-coupled receptor 55)
- GSK3B (glycogen synthase kinase 3 beta)
- HDAC2 (histone deacetylase 2)
- IFNA1 (interferon alpha 1)
- IFNG (interferon gamma)
- IGF2R (insulin like growth factor 2 receptor)
- IL12B (interleukin 12B)
- IL16 (interleukin 16)
- IL1A (interleukin 1 alpha)
- IL1B (interleukin 1 beta)
- IL1RN (interleukin 1 receptor antagonist)
- IL4 (interleukin 4)
- INSR (insulin receptor)
- ITGB1 (integrin subunit beta 1)
- KCNMA1 (potassium calcium-activated channel subfamily M alpha 1)
- KIDINS220 (kinase D interacting substrate 220)
- LIMS1 (LIM zinc finger domain containing 1)
- MAP2 (microtubule associated protein 2)
- MAPK14 (mitogen-activated protein kinase 14)
- MAPT (microtubule associated protein tau)
- MME (membrane metalloendopeptidase)
- MMP1 (matrix metallopeptidase 1)
- MMP2 (matrix metallopeptidase 2)
- MMP3 (matrix metallopeptidase 3)
- MMP7 (matrix metallopeptidase 7)
- MMP8 (matrix metallopeptidase 8)
- MMP9 (matrix metallopeptidase 9)
- MOG (myelin oligodendrocyte glycoprotein)
- MST1R (macrophage stimulating 1 receptor)
- MTDH (metadherin)
- MYBPC1 (myosin binding protein C1)
- NEFH (neurofilament heavy chain)
- NEFL (neurofilament light chain)
- NFATC1 (nuclear factor of activated T cells 1)
- NFE2L2 (NFE2 like bZIP transcription factor 2)
- NFKB1 (nuclear factor kappa B subunit 1)
- NGFR (nerve growth factor receptor)
- OPRM1 (opioid receptor mu 1)
- OSM (oncostatin M)
- PAK2 (p21 (RAC1) activated kinase 2)
- PCNA (proliferating cell nuclear antigen)
- PDGFB (platelet derived growth factor subunit B)
- PECAM1 (platelet and endothelial cell adhesion molecule 1)
- PENK (proenkephalin)
- PIK3CG (phosphatidylinositol-4,5-bisphosphate 3-kinase catalytic subunit gamma)
- PKNOX1 (PBX/knotted 1 homeobox 1)
- PLAU (plasminogen activator, urokinase)
- PLAUR (plasminogen activator, urokinase receptor)
- PTGDS (prostaglandin D2 synthase)
- RAC1 (Rac family small GTPase 1)
- RBFOX3 (RNA binding fox-1 homolog 3)
- RELA (RELA proto-oncogene, NF-kB subunit)
- SERPINE1 (serpin family E member 1)
- SESN2 (sestrin 2)
- SLC1A2 (solute carrier family 1 member 2)
- SLC1A3 (solute carrier family 1 member 3)
- SLC6A3 (solute carrier family 6 member 3)
- SMOX (spermine oxidase)
- SNAP25 (synaptosome associated protein 25)
- SNCA (synuclein alpha)
- SOCS3 (suppressor of cytokine signaling 3)
- SPP1 (secreted phosphoprotein 1)
- SST (somatostatin)
- STAT1 (signal transducer and activator of transcription 1)
- STAT3 (signal transducer and activator of transcription 3)
- SYP (synaptophysin)
- TGFB1 (transforming growth factor beta 1)
- TIMP1 (TIMP metallopeptidase inhibitor 1)
- TNF (tumor necrosis factor)
- TNFSF10 (TNF superfamily member 10)
- TP53 (tumor protein p53)
- TP73 (tumor protein p73)
- VAMP2 (vesicle associated membrane protein 2)
- ZNF175 (zinc finger protein 175)

Set: AIDS Dementia Complex
